Gene list: dna-templated transcriptional preinitiation complex assembly
Species: Homo sapiens
Database: Harmonizome dataset GO Biological Process Annotations 2015
Description: The aggregation, arrangement and bonding together of proteins on promoter DNA to form the transcriptional preinitiation complex (PIC), the formation of which is a prerequisite for transcription. (Gene Ontology, GO_0070897)
Link: http://amigo.geneontology.org/amigo/term/GO:0070897
Set type: biological process

Genes (7):
- TAF7 (TATA-box binding protein associated factor 7)
- TAF1 (TATA-box binding protein associated factor 1)
- DACH1 (dachshund family transcription factor 1)
- GTF2A2 (general transcription factor IIA subunit 2)
- POLR1E (RNA polymerase I subunit E)
- TAF7L (TATA-box binding protein associated factor 7 like)
- TAF1B (TATA-box binding protein associated factor, RNA polymerase I subunit B)
